# KCNK1

Organism: Homo sapiens
Source: miEAA, NPInter mature

microRNAs (102):
- hsa-miR-106a-3p
- hsa-miR-106b-3p
- hsa-miR-10b-3p
- hsa-miR-1179
- hsa-miR-1225-3p
- hsa-miR-1236-3p
- hsa-miR-1262
- hsa-miR-1263
- hsa-miR-1283
- hsa-miR-1293
- hsa-miR-1322
- hsa-miR-138-2-3p
- hsa-miR-153-3p
- hsa-miR-15b-3p
- hsa-miR-17-3p
- hsa-miR-181c-3p
- hsa-miR-187-3p
- hsa-miR-18a-3p
- hsa-miR-190b-5p
- hsa-miR-192-3p
- hsa-miR-199a-3p
- hsa-miR-199b-3p
- hsa-miR-202-3p
- hsa-miR-2053
- hsa-miR-20a-3p
- hsa-miR-20b-3p
- hsa-miR-218-2-3p
- hsa-miR-224-3p
- hsa-miR-298
- hsa-miR-302a-3p
- hsa-miR-302b-3p
- hsa-miR-302d-3p
- hsa-miR-3065-3p
- hsa-miR-31-3p
- hsa-miR-3116
- hsa-miR-3119
- hsa-miR-3120-3p
- hsa-miR-3121-3p
- hsa-miR-3129-5p
- hsa-miR-3140-3p
- hsa-miR-3142
- hsa-miR-3163
- hsa-miR-3174
- hsa-miR-3187-3p
- hsa-miR-33a-3p
- hsa-miR-33b-3p
- hsa-miR-340-3p
- hsa-miR-363-3p
- hsa-miR-376a-5p
- hsa-miR-376c-3p
- hsa-miR-383-5p
- hsa-miR-409-3p
- hsa-miR-4315
- hsa-miR-4320
- hsa-miR-466
- hsa-miR-489-3p
- hsa-miR-491-3p
- hsa-miR-493-3p
- hsa-miR-499a-3p
- hsa-miR-502-3p
- hsa-miR-504-5p
- hsa-miR-511-5p
- hsa-miR-515-3p
- hsa-miR-518a-3p
- hsa-miR-519a-3p
- hsa-miR-519b-3p
- hsa-miR-519c-3p
- hsa-miR-519d-3p
- hsa-miR-519e-3p
- hsa-miR-520d-3p
- hsa-miR-520g-3p
- hsa-miR-520h
- hsa-miR-522-3p
- hsa-miR-524-3p
- hsa-miR-526b-3p
- hsa-miR-527
- hsa-miR-541-3p
- hsa-miR-542-3p
- hsa-miR-548c-3p
- hsa-miR-548t-5p
- hsa-miR-561-3p
- hsa-miR-562
- hsa-miR-564
- hsa-miR-569
- hsa-miR-579-3p
- hsa-miR-584-5p
- hsa-miR-586
- hsa-miR-608
- hsa-miR-628-3p
- hsa-miR-633
- hsa-miR-641
- hsa-miR-644a
- hsa-miR-654-3p
- hsa-miR-671-3p
- hsa-miR-770-5p
- hsa-miR-802
- hsa-miR-873-5p
- hsa-miR-877-3p
- hsa-miR-921
- hsa-miR-92a-2-5p
- hsa-miR-93-3p
- hsa-miR-936
